Organism: Mus musculus
Source: miEAA, MirGeneDB node locus precursor

microRNAs (2):
mmu-mir-186, mmu-mir-873a

microRNA set: Mammalia
